MP:0002062 abnormal associative learning
Mus musculus, Enrichr library MGI Mammalian Phenotype 2017

Set type: genes associated with a phenotype

Genes (20):
Ehmt1 Th Nlrp6 Wfs1 Fez1 Fmr1 Homer2 Mapt Arx Lpar5 Limk1 Rps6ka3 Eif4ebp2 Nos3 Gnai1 Mecp2 Gpr6 Chrnb2 Atxn1 Slc18a2
